renal glomerular synechia
Mus musculus, Mouse Genome Informatics, Mammalian Phenotype annotations of single-gene genotypes

presence of adhesions (synechiae) between the Bowman's capsule and the glomerular tuft; may develop when areas of glomerular capillary basement membrane denuded of visceral epithelial cells come in contact with the parietal epithelium of Bowman's capsule

Identifier: MP:0011483
Synonyms: Bowman's capsule adhesions; glomerular synechiae; glomerular to capsule adhesions; glomerular tuft adhesions; glomerular tuft synechia; glomerular tuft synechiae
Parent terms: is a abnormal renal glomerulus morphology

Genes whose perturbation gives this phenotype (6):
- Bcl2 (B cell leukemia/lymphoma 2): Bcl2<tm1Dlo>/Bcl2<tm1Dlo> PMID:9794553
- Cd151 (CD151 antigen): Cd151<tm1Nki>/Cd151<tm1Nki> PMID:17015618; Cd151<tm1Lka>/Cd151<tm1Lka> PMID:18787104
- Col4a4 (collagen, type IV, alpha 4): Col4a4<bwk>/Col4a4<bwk> PMID:24522496
- Col4a5 (collagen, type IV, alpha 5): Col4a5<tm1Yseg>/Y PMID:15153557
- Rhpn1 (rhophilin, Rho GTPase binding protein 1): Rhpn1<tm1Ktry>/Rhpn1<tm1Ktry> PMID:25071083
- urehr1: urehr1/urehr1 PMID:17264314
